hsa-miR-24-1-5p
Homo sapiens, DIANA-TarBase v9

Targets supported by HITS-CLIP (372):
ABCB8, ABHD2, ACSL3, ACVR1B, ACVR1C, ACVR2A, ADAM22, ADCY1, ADGRB3, AFF4, AGO1, ALAD, ALG13, AMN1, ANK2, ANK3, ANKRD17, ANKRD40, ANTXR2, AP3D1, APBB2, APPBP2, ARAF, ARHGAP5, ARHGDIA,
ARID4A, ARL8B, ARSA, ASF1A, ASH1L, ASNS, ATG2B, ATP2B2, ATP6V0A1, ATP6V1B2, ATP6V1H, ATXN10, B3GALT1, BAG5, BIRC6, BRD8, C1QC, C21orf91, C9orf72, CACNG7, CAND1, CAP1, CAPN2, CCDC186, CCDC6,
CCDC82, CCT6A, CDC73, CDH10, CDH18, CDH22, CDH6, CDV3, CEP170, CEP250, CEP350, CEPT1, CIPC, CKAP5, CKM, CLCN4, CLSTN1, CNNM4, CNOT4, CNOT6L, COL8A1, COQ10B, CPD, CRIM1, CSNK1A1,
CSPP1, CSRNP3, CTDSPL2, CTTNBP2, CXXC4, CYP1B1, CYRIB, DCAF1, DCHS1, DDX17, DGKA, DICER1, DMD, DMTF1, DMXL1, DOCK9, DPP8, DST, DYNLL2, DYRK1A, E2F3, EDC3, EFEMP1, EGR1, ELAPOR1,
ELMO1, EMC1, ENSG00000259164, ENSG00000285304, ENSG00000285991, ENSG00000286001, EPHA4, EPHA5, ERAP1, ERCC6, ESYT3, EXOC6B, F3, FAM120C, FAM135A, FAM149B1, FAM168B, FARP1, FBXO11, FBXO45, FCHO2, FNDC3B, FOCAD, FOXO3, FSTL1,
FZD3, GABRG2, GAPVD1, GATAD2B, GBE1, GIT2, GLYR1, GMDS, GMEB2, GMPS, GOLGB1, GPATCH2, GRB10, GRB2, GRHPR, GRIN1, GSK3B, HARS1, HDAC6, HEATR3, HECA, HECTD4, HIPK3, HLA-DRA, HNRNPA3,
HNRNPLL, HNRNPR, HNRNPUL2, HNRNPUL2-BSCL2, HSPA4, HTR1A, ICA1L, INTS6, IP6K1, IQSEC3, ITSN2, JAM3, KARS1, KAT6B, KBTBD2, KCNA6, KCNC2, KDR, KHSRP, KIF1B, KIF5A, KLF9, KLHL15, KLHL28, KLHL35,
LARP4, LRP1, LRP11, LRP2, LSM14A, LTBP1, LUZP1, MACF1, MAGI3, MAN1A2, MAP1A, MAP1B, MAP4K4, MAPK8IP3, MARF1, MARK1, MAZ, MBLAC2, MDFIC, MEF2C, MET, MMD, MNAT1, MON1B, MRTFA,
MYNN, MYO5A, NAB1, NALCN, NBAS, NBEA, NCBP3, NF1, NFIA, NFIB, NFIX, NHS, NKTR, NLGN2, NOTCH1, NR3C2, NRK, NSD1, OLFM3, OSBP, OSBP2, OSBPL8, OXR1, PABPC1, PAIP2B,
PCDH9, PCM1, PDPR, PDXP, PELI1, PFKP, PGM2L1, PGRMC1, PHLDB1, PIK3C2B, PIK3CA, PIK3CB, PIK3IP1, PITPNM2, PLB1, POGZ, POU2F1, PPFIA3, PPM1A, PPP1R12A, PPP6C, PREX1, PRKACB, PRUNE2, PTEN,
PTGFRN, PTK7, PTPRT, PUS7, R3HDM1, RAC3, RAPGEF1, RAPGEF4, RBBP6, RBM33, RC3H1, RC3H2, REPS1, REPS2, RFX7, RGS4, RIF1, RILPL1, RLIM, RMND5A, RNF13, RNF139, RPL12, RPL32, RPS20,
RPS6KA2, RTF1, RWDD2B, SALL1, SCAF8, SCPEP1, SDHA, SF3B1, SGIP1, SGMS1, SH3GLB1, SIPA1L1, SKIL, SLC20A2, SLC2A1, SLC38A6, SLC9B2, SLITRK1, SMAP1, SMARCA2, SMARCAD1, SMG1, SNAP23, SNX25, SORBS2,
SOX4, SPECC1L, SPECC1L-ADORA2A, SPIN1, SPRED1, SRPK2, SRSF11, SRSF3, SSTR2, STEAP3, STIM1, STK33, STRN4, SYNE1, TAF4, TAOK1, TFDP2, THRB, TLE1, TM9SF2, TM9SF3, TMEM144, TMEM168, TMEM185A, TMEM245,
TMEM9, TNFSF10, TNIK, TPP1, TRIP12, TRPC5, TSC22D3, TTN, TXNL1, TXNRD1, U2SURP, UBAP2L, UBE2E1, UBE2H, UBOX5, UBR2, UBR3, UFL1, UGT8, UROD, USP31, USP48, USP51, VPS13B, VPS13D,
VPS26A, VPS35, VWF, WDR26, WDR6, WIPF1, XIAP, XK, YPEL4, ZBED6, ZBTB10, ZBTB20, ZBTB43, ZC3H7A, ZC3H7B, ZCCHC14, ZDHHC17, ZFYVE1, ZKSCAN8, ZNF292, ZNF638, ZNF706

Targets supported by Luciferase Reporter Assay (1):
HNF4A
